Gene set: DOCK2
Species: Homo sapiens
Database: Harmonizome dataset Pathway Commons Protein-Protein Interactions
Description: dedicator of cytokinesis 2. The protein encoded by this gene belongs to the CDM protein family. It is specifically expressed in hematopoietic cells, predominantly in the peripheral blood leukocytes, and is involved in remodeling of the actin cytoskeleton required for lymphocyte migration, through the activation of RAC. Mice lacking this gene show a severe impairment in the migration and homing of lymphocytes. These mutant mice also exhibited long-term survival of allografts, suggesting that this gene may be a target for controlling transplant rejection. [provided by RefSeq, Oct 2011] (NCBI Entrez Gene Database, 1794)
Link: http://www.ncbi.nlm.nih.gov/gene/1794
Set type: interacting protein
Association: protein-protein associations from low-throughput or high-throughput protein-protein interaction data
Measurement: association by data aggregation

Genes (551):
ABCF1, ABCF3, ACIN1, ACTB, ACTL6A, ACTR1A, ACTR2, ADNP, AFG2A, AFG2B, AHNAK, ANAPC1, ANLN, ANXA7, AP1B1, AP3B1, APBB1IP, API5, AQR, ARAP1, ARCN1, ARF4, ARF5, ARFGEF2, ARHGEF1,
ARHGEF2, ARID1A, ATM, ATR, ATRX, AURKA, AURKB, BABAM1, BAZ1A, BCAS2, BCL7C, BCLAF1, BLM, BRD8, BRIX1, BTAF1, BUB1, BUB1B, BUB3, BZW1, BZW2, CAND1, CAPG, CAPZA1, CCNB1,
CCNT1, CCT2, CCT3, CCT4, CCT5, CCT6A, CCT7, CCT8, CD247, CDC16, CDC23, CDC25B, CDC27, CDC42, CDC5L, CDC73, CDK1, CDK12, CDK3, CDK9, CDKN2AIP, CHD1L, CHD3, CHD4, CHD7,
CHD8, CHEK1, CHERP, CKAP5, CLP1, CNOT1, COPA, COPB1, COPB2, COPG1, COPG2, COPS3, COPS5, COPS6, CPNE3, CPSF1, CPSF2, CPSF3, CPSF4, CPSF7, CRKL, CSE1L, CSK, CSTF3, CTNNA1,
CTTN, CUL1, DCTN1, DCTN2, DDX1, DDX17, DDX19A, DDX19B, DDX21, DDX23, DDX39A, DDX39B, DDX3X, DDX41, DDX42, DDX46, DDX5, DEPDC7, DHX15, DHX8, DHX9, DIAPH1, DIAPH3, DIDO1, DMAP1,
DNAJA1, DNAJC13, DNM1L, DNM2, DOCK1, DPF2, DRG1, DSP, DYNC1H1, DYNC1LI2, EBNA1BP2, EEF1A1, EEFSEC, EFTUD2, EHD1, EHD4, EIF2S1, EIF2S2, EIF2S3, EIF3E, EIF3G, EIF3H, EIF3I, EIF3L, EIF4A1,
EIF4A3, EIF4G2, EIF5B, ELAVL1, ELMO1, ENAH, EPPK1, EPS8L2, ETF1, ETV6, EVL, EXOC1, EXOC2, EXOC3, EXOC4, EXOC5, EXOC7, EXOSC10, EXOSC6, FANCI, FASN, FEN1, FERMT1, FGR, FHOD1,
FIP1L1, FUBP1, FUS, FYB1, FYTTD1, G3BP2, GATAD2A, GATAD2B, GCN1, GEMIN4, GNA14, GNAI1, GNAI2, GNAI3, GNAO1, GNAZ, GSDME, GSPT1, GTF2I, GTF3C1, GTF3C2, GTF3C3, GTF3C4, GTPBP4, GULP1,
HBS1L, HCK, HDAC1, HDAC2, HDLBP, HELLS, HIP1R, HIRA, HLTF, HNRNPA0, HNRNPA1, HNRNPA2B1, HNRNPA3, HNRNPAB, HNRNPC, HNRNPD, HNRNPF, HNRNPH1, HNRNPK, HNRNPM, HNRNPR, HNRNPU, HSP90AA1, HSP90AB1, HSP90B1,
HSPA12A, HSPA5, HSPA8, HSPB1, HSPD1, HTATSF1, IK, ILF2, ILF3, ILK, INTS1, INTS12, INTS13, INTS3, IPO5, IPO9, IQGAP1, KDM1A, KHDRBS1, KIF11, KIF21A, KIF27, KIF2C, KIF4A, KIFBP,
KMT2D, KPNA1, KPNA2, KPNB1, KTI12, LDLRAP1, LIMS1, LMNA, LRRC40, LRRC47, LRWD1, LUC7L2, LYN, MAD1L1, MAGED2, MAP2K2, MAP2K3, MAP2K7, MATR3, MBD3, MDN1, MED4, METTL13, MLH1, MLKL,
MORF4L1, MORF4L2, MRE11, MSH2, MSH6, MTA2, MVP, MYH9, MYO15B, NACC1, NBN, NCAPD2, NCAPG, NCAPH, NCOR1, NCOR2, NDC80, NELFB, NELFCD, NFIC, NIBAN2, NIPBL, NOLC1, NONO, NR2C2,
NR2F2, NR2F6, NSF, NSUN5, NUCLEOLIN, NUDC, NUF2, NUP153, NUP155, NUP37, OLA1, ORC2, ORC3, OXSR1, PABPC1, PABPN1, PAK1, PAK2, PAK4, PARP4, PARVA, PARVB, PAXIP1, PBRM1, PCBP2,
PCF11, PDCD6IP, PDLIM7, PELP1, PFKM, PFKP, PHGDH, PICALM, PIK3R4, PKN2, PKP3, PLEC, PLK1, PLRG1, PNN, POGZ, POLD1, POLE, POLR1C, POLR2A, POLR2E, PPP1CA, PPP2R1A, PPP2R1B, PRKAG1,
PRKDC, PRPF19, PRPF40A, PRPF6, PRPF8, PSMC1, PSMC2, PSMC3, PSMC4, PSMC5, PSMC6, PSMD1, PSMD11, PSMD12, PSMD13, PSMD2, PSMD3, PTBP1, PUF60, PUM2, PURA, PWP1, RAC1, RAC2, RACGAP1,
RAD18, RAD21, RAD50, RAE1, RALY, RANBP2, RANGAP1, RBBP5, RBBP7, RBM10, RBM14, RBM15, RBM17, RBM39, RBM4, RBM45, RBMX, RCOR1, RFC2, RFC3, RFC4, RFC5, RIF1, RING1, RIOK1,
RNF2, ROCK2, RPL12, RPL13, RPL19, RPL22, RPL23A, RPL3, RPL31, RPL36, RPL4, RPL7A, RPL8, RPLP0, RPS14, RPS18, RPS19, RPS25, RPS3, RPS6KA4, RPS6KB2, RTCB, RUVBL1, RUVBL2, SART1,
SCYL2, SEC23B, SEC31B, SEH1L, SELENOH, SEPTIN7, SEPTIN9, SETX, SF3A1, SF3A3, SF3B1, SF3B2, SF3B3, SF3B4, SFPQ, SHOC2, SHROOM3, SKAP1, SMARCA2, SMARCA5, SMARCAD1, SMARCB1, SMARCC1, SMARCC2, SMARCD1,
SMARCE1, SMC1A, SMC2, SMC3, SMC4, SMCHD1, SMN2, SND1, SNRNP200, SNRNP40, SNRNP70, SNRPB2, SNRPD3, SNUPN, SNW1, SPTAN1, SPTBN1, SQSTM1, SRP19, SRP54, SRP68, SRP72, SRRM1, SRRM2, SRSF1,
SRSF11, SRSF2, SRSF3, SRSF5, SRSF6, SRSF7, STAG1, SUGT1, SUPV3L1, SYMPK, SYNCRIP, TAF12, TAF9, TAOK1, TARDBP, TBL1XR1, TCP1, TERF1, THOC1, THOC2, THRAP3, TIAL1, TLN1, TMPO, TOX4,
TRAP1, TRIM28, TRIP12, TRIP13, TRUB1, TSG101, TTK, TUBA3E, TUBA4A, TUBB, TUBB1, TUBB3, TUBB4B, TUBG1, TUBGCP2, TUBGCP3, TUFM, TWF1, U2AF1, U2AF2, U2SURP, UBA5, UBC, UBE2M, UBE2N,
UBE2Q1, UBL4A, UCHL5, UNC45A, UPF1, UPF2, USP39, USP48, VASP, VAV1, VIM, VPS33B, VRK1, WAPL, WDR18, WDR33, WDR5, WIZ, XPO6, XRCC6, XRN2, YBX3, YTHDC2, YY1, ZNF326,
ZNF638
